Organism: Mus musculus
Source: MSigDB 2026.2.Mm, Mammalian Phenotype Ontology

Members (6):
- Dnm1l (dynamin 1-like)
- Hus1 (HUS1 checkpoint clamp component)
- Myc (Myc proto-oncogene, bHLH transcription factor)
- Map3k7 (mitogen-activated protein kinase kinase kinase 7)
- Txnrd1 (thioredoxin reductase 1)
- Sp2 (Sp2 transcription factor)

Gene list: MP_ABSENT_FIBROBLAST_PROLIFERATION
failure of a fibroblast cell population to undergo expansion by cell division
Exact source: MP:0011705
